Gene list: Lung
Species: Homo sapiens
Database: Harmonizome dataset BioGPS Human Cell Type and Tissue Gene Expression Profiles
Description: One of the usually paired compound saccular thoracic organs that constitute the basic respiratory organ of air-breathing vertebrates. (BRENDA Tissue and Enzyme Source Ontology, BTO_0000763)
Set type: cell type or tissue
Association: gene-cell type or tissue associations by differential expression of gene across cell types and tissues
Measurement: gene expression by microarray

High expression (1179):
MARCO, LAMB2, OR7E47P, TPSAB1, AGER, SCNN1B, TAAR5, LRP5, TBX2, P2RX4, UBE2J2, NEDD9, EMP2, TPSB2, CYP1A1, CRTAC1, PXMP4, KCNS3, GRK5, CLIC5, ABCG1, LRRC32, TMEM187, SCGB1A1, FZD2,
SLC27A3, ADAMTS8, PELO, MSLN, ARRB1, SLC34A2, RPL13P5, CHIA, GPRC5A, WDR25, VIPR1, IRX5, HIGD1B, CYP4B1, NKD2, RAMP3, RAMP2, RPP25, TIE1, ABCA3, PLXNA2, SP2, CAPS, MMP28, TMEM125,
ACVRL1, SFTPD, SFTPB, SFTPC, CA4, MFAP4, DOCK6, SLC15A3, TMEM100, TCF7L1, HYAL2, C1orf116, MUC1, PRELP, NR1H2, SOX7, LURAP1L, UPK3B, GJA4, GPR4, LTC4S, MAP3K6, SMPDL3B, PTPRB, GGTLC1,
VEGFD, RHOBTB2, CXCL16, ACP5, PGC, SLAMF8, C8ORF60, C1QC, VSIG4, LY6E, FMO2, CLDN18, SFTPA2, SPIN1, CYGB, STARD3, IRX3, ITLN1, AAR2, IL15RA, AKIP1, DUOX1, YIPF3, LAMP3, ALOX5,
HEY1, LTBR, CACNA2D2, SLC75A1, GADD45B, VWF, CLDN5, STXBP6, CTSH, ETS2, THBD, MCOLN1, EHD4, PPP1R14A, ADCY9, ANKS1A, ARRDC2, DLL1, MCAT, GRN, RAB35, GPN2, KANK3, MVP, VSIG2,
WFS1, TMEM204, NPR1, DLC1, RASD1, PDPN, FAM193A, CTSD, EFNA1, TM9SF1, ADAM15, RELA, PDLIM2, GAS6, ZBTB16, PRPF31, STAT3, FBXW4, MMRN2, CLEC3B, IGF2R, MCEMP1, MYH9, DDRGK1, DEPP1,
SPSB2, NAA60, PIM3, APH1A, MYLIP, ZNFX1, SASH1, CRIP1, ZFAND3, SMAD6, AKT1, EPPK1, NUDT16, SLCO2A1, GALNT18, RPS6KA2, YJU2, RGCC, IFI27, GPX1, CCL18, GAA, TSPAN4, JAGN1, MIER2,
CTSZ, CELSR1, PNPLA6, BRI3, ST7, OR52H1, JUN, ENG, TSPAN14, FOXF1, TPRA1, NXN, IFI6, CSNK1D, LAMP1, BOLA1, CEBPD, C1QB, C1QA, EPAS1, MEGF6, MPG, RRAS, RASIP1, RIPK4,
GGT1, FOXF2, INSL4, KCTD14, GPC4, GCHFR, SCRIB, CYP27A1, FBP1, BPIFB1, CYP1A2, CST6, EDN1, CMTM8, MUC5AC, FCN3, TCF21, RAB39B, BPIFA1, ALOX15B, GPER1, ASL, C4BPA, PPP1R3D, LMCD1,
MAFF, PLA2G10, ITIH5, FBXL15, ENTREP1, FGFR4, VAMP5, RRAD, FOXA2, TENT5B, CCN5, CCM2L, COXFA4L2, KLF11, SLC16A5, MLPH, SLCO4A1, CAVIN2, MS4A4A, OASL, CDH5, SLIT3, SLCO2B1, SLX4, ZBTB48,
DHRS12, HSD17B6, IL3RA, PPP1R13B, DNM2, UPF1, TMEM108, CTDSPL, RNH1, CYB561D2, TNFRSF1A, TMEM74B, G6PC3, SNF8, MGAT1, TMEM115, PPP2R2D, CRTAP, FOXA1, TIMP2, OGFOD3, SLPI, LTBP4, HLA-DRB6, EVA1C,
SLIT2, PIGT, STX4, ADGRF5, SPR, LGMN, TMEM11, CAVIN1, SLC38A10, CES1, YIF1A, A2M, RBPMS, RABAC1, FLII, JAG2, AIP, ARF1, CRIP2, SCYL1, CISH, PARL, LPCAT1, TSC22D3, PMM1,
BAD, CD320, MON1B, TACC2, TUBA4B, MUL1, BCAM, SGTA, ZZEF1, CABP7, FBXL12, DMAC2, RPS15, SDF4, MED15, GNA11, AKAP13, NELFB, JTB, TIMP3, RPS19BP1, LCN6, CSF2, DUSP1, CNNM3,
ZDHHC8, ISG15, GNA12, PLEKHF1, SOX17, RASSF7, FLOT1, AOC3, FARP1, TNS2, PACSIN2, TEK, C2, PARD6B, MXD4, SCAMP3, TBL3, RASL12, ADAMTS13, TNIP2, RPL13, DKFZP547L112, UBE2I, FBLN5, MLN,
CITED2, PXDC1, CSRNP1, MSR1, ATP9B, ZDHHC7, SURF1, PFKL, TSSC4, GNB2, PRDX5, TMEM230, HPCAL1, SIGLEC1, PRR15L, BGN, FAM162B, TCL1B, MRPL16, DDAH2, PLEC, COQ4, TEAD4, TNFSF13, RAI2,
UNC93B1, WWC3, MSMB, CSHL1, LAMB3, ALDH3A1, HOXA5, CHIT1, NDNF, WFDC2, TRPM4, MST1R, PLA2G1B, TMEM140, CSH2, CSH1, LAMC3, ADRB2, TREM2, NKX2-1, CRLF1, GDF10, TMPRSS2, NINJ2, MLYCD,
KLF15, SEC14L1, TOX2, MED16, TCN2, GRAMD4, CSPG4, HLA-DRB1, COMT, AQP1, ARHGDIA, PEPD, PHLDA3, ZBTB17, ZNF408, MICA, DAP, SERTAD1, EFNB2, PLSCR3, ESAM, CX3CL1, SLC19A1, DDIT4, CAPG,
HEXA, AGPAT2, HLA-G, CARD10, MID1IP1, NBL1, TRADD, MRPL53, SLC9A1, NEK6, ALPL, ITPRIP, UBE3B, RAB11FIP1, UNKL, RARA, FAM50A, GFOD3P, VPS37C, CINP, MOB3C, NCOR2, FOLR1, PGAP6, IDUA,
NIBAN2, BHLHE40, RPN1, MARCHF2, GSTT1, ATP13A1, MRPL14, TMEM109, CSTB, NR2F6, SNX17, FZD1, KEAP1, PPARG, GTF2F1, C19orf33, IMPA2, IGFBPL1, BTG2, RER1, FTL, SMAD7, CEACAM6, OR4D1, RAB8A,
GSN, CHMP6, DUSP7, R3HCC1, SPTBN1, SLC35E3, CTSE, MGLL, NFKBIA, PHC2, ZNHIT1, MAN2B1, CASP7, CEBPB, CNIH4, CHIC2, LRP10, NUCB1, SIGLEC12, MED19, RASA4, ESS2, MICOS13, SPTSSA, C1QTNF5,
ALDH3B1, TGFB1I1, ADARB1, UPP1, TRIO, CACTIN, BORCS5, MRPL23, VPS72, FBXW4P1, SEMA6B, NOTCH1, SCAND1, SECTM1, CTNS, PRKAB1, BCKDHA, GNG5, GPS2, PRSS23, MALL, HDAC5, CHST12, HYI, RHBDF1,
PRSS8, FHOD1, RETN, KLK10, DNAJC17, ELN, DMBT1, PPL, TBXAS1, LOXL1, VEGFC, CPB2, RAB25, CTDP1, ECHDC3, MUC5B, EPS8L2, EGFL6, TREM1, KDELR1, HLX, CLDN4, SPI1, TMEM127, EDNRA,
AP2A2, SLC61A1, LPCAT3, GLB1, RAB34, EDNRB, PLXNA1, HPS1, SOD3, ATP6AP1, ZDHHC4, WDR91, SEMA4C, ITGB5, ORAI3, NINJ1, STXBP2, CDK2AP2, HEG1, DNAJB6, ITGA8, CHRNG, PIGR, IL33R, AVPI1,
ELF5, TSPO, VPS28, SPINT1, CYP2B7P, PGAP3, LRRTM1, RRAGC, EBPL, CASZ1, STK25, PRR4, RALY, SMAGP, CAPN1, MAFB, GUSB, TAX1BP3, PKIG, LMF1, CLEC10A, NECTIN2, DAPK3, BCAP31, VMO1,
GATAD2A, PCBP2, TXLNA, KATNB1, MINDY1, VGLL4, KLHL21, SUGP1, JUND, SLC52A2, ZDHHC16, CYB5A, CPLANE2, ANTKMT, IRF2BPL, THAP11, PLA2G15, WHR1, PTH1R, SLC38A7, WFDC1, TFPT, CFLAR, CENPB, EXOC3,
SAP30BP, WDR13, INPP5K, STAB1, EHD2, UBOX5, CTNNBIP1, MPST, ATG101, LGALS3BP, CCND1, BLTP3A, EGFL7, PLEKHM1, CARS2, PKN1, CASKIN2, PTPN1, C19orf25, ZNF395, ACP2, KCNK5, ITPR3, CORO1B, NUMA1,
TAOK2, HLA-E, ACP6, CAVIN3, NTHL1, ZNF688, SMCO4, LRPAP1, ACKR1, JUNB, LRRC23, UBXN11, CIAO2B, TMEM80, TYMP, ALDH2, PEF1, DUSP23, IMP3, INTS1, UBTD1, SLC12A4, SLC39A4, VEGFB, AP3D1,
PEX14, CYFIP1, RPL8, TSPAN15, RAB20, SLC44A2, PIK3IP1, MNT, FAM174B, TBC1D2B, PPDPF, OLFML2A, TTC28, PER1, FTH1, PIGQ, FRMD1, HOXB6, RGL2, ADRB1, ATP2C2, WWP2, ALOX5AP, RARRES2, LAMA5,
TOB2, NDUFA11, SIDT2, KLF10, SYNGR2, S100A10, SCNN1A, MAN2C1, OCEL1, PEMT, TMC5, RIN3, GTF2H4, KRT7, C5AR1, GH1, FSTL3, ZBED2, P3H2, SDC1, HBEGF, CYTL1, MICALL2, HYAL1, FCGR1BP,
ADORA2B, DOK2, ST6GALNAC4, PYCARD, ECI1, KCNK3, ACTMAP, RAB17, ABI3, EVA1B, EXOSC4, ZNF593, MAD1L1, ADIRF, CMTM7, TEX13B, CTBP1, FCGR2A, CERS4, ARAP3, CCL8, VKORC1, MX1, KRTAP5-8, METTL25B,
NFKBIE, RABEP2, MRPS12, SERTAD3, EMP3, GDE1, TGM2, DGCR2, LRRTM3, FCGRT, KRT3, BCAR3, ABCC10, C12orf57, GUSBP3, DLGAP4, HMGCL, AP1M1, DAPK2, BCL7B, ANKRD40, MRPL34, HAUS4, CEBPA, TJAP1,
CORO2A, ZNF282, TMEM160, FLNA, GOSR1, NOP53, TRAK1, GPR50, EML3, AEBP1, EIF3G, ABHD12, RFNG, HPGDS, SQOR, PIEZO1, EGFR, LTBP3, DCXR, F11R, CALHM2, FPR1, METTL13, IL4R, E4F1,
TNXB, TRIM8, PDGFRB, LBH, LARS2, AGRN, NFIC, CD151, LDLRAP1, FAM89A, PTTG1IP, PTPRF, MGRN1, MYDGF, ATPAF2, SF1, STAP2, ZFTRAF1, TYROBP, SERPING1, GFUS, ZNHIT2, BAIAP2, MAPK7, GPR161,
COMMD9, PAGE1, KANK2, CDC37, CCL19, MACROH2A1, PTGIR, SEMA3G, TSR3, CXCL2, ACE, ADI1, TMEM54, FAM234A, LRRC8A, IP6K1, AKR7A2, SPRED2, LATS2, TMEM147, KANSL3, TLCD3A, CHFR, LIMD1, MAX,
ERBB2, CD14, PPP1R15A, ID1, GPC3, NHERF2, COL6A1, RBM23, PLBD1, LMAN2, SLC11A1, MGAT4B, SLC39A13, MPPE1, PID1, SVEP1, EZR, IFT140, PFKFB3, CD74, CFD, PRPF6, GRB2, TMUB2, TESK1,
ACOX3, EHD1, SGF29, SIL1, ARHGEF10L, UBL4A, CDC42EP1, PRKCSH, SIVA1, TAGLN2, EXT2, RPL18, DEXI, MFSD2A, SUMF1, ASPSCR1, CYP2A7, PRKCD, TNNC1, GIMAP6, ITGAM, PIERCE1, COMP, SLC6A4, GZMH,
APOC2, KLK11, PLVAP, CD93, RGS7BP, CYREN, BLVRA, TLE1, ADM, CLPP, ABCC6, BMP2, TFF3, CAPN9, SLC67A1, PRF1, MZF1, DUSP6, GDF15, RCC1L, GIMAP1, POLR2E, SIK1, SCO2, EPHX1,
AOPEP, CAPZB, PON3, HES1, FBLN1, PRAMEF10, KAT6B, IFI30, GNLY, GIMAP5, CPM, RNF115, MXRA8, NOTCH3, HACD1, BAX, MYO1D, P4HA2, PYCR2, CCL5, COL4A2, GALNS, SEC16A, THEMIS2, IL10RB,
DENND3, MIF4GD, GNPTG, TNFRSF4, RNF149, OAZ1, RNF31, TPD52L2, CTDSP2, ALAS1, SEC61A1, PACS2, ATF3, FAU, MRGPRF, CDIPT, C1orf50, THAP7, MAP3K11, RAB1B, MIPEP, CSNK1E, COMMD4, IFT27, WARS1,
CACFD1, TCF25, ID3, PANK4, RMDN3, DCTD, CTSC, EFEMP2, SMIM3, SNTB2, TRIOBP, AMOTL2, HLA-DPB1, SMPD2, ATP6V0B, TNIP1, EDEM2, APEX2, SHISA5, YJU2B, BAG1, NES, TNS1, AREG, TNFAIP1,
FHIP2B, TSPAN1, DAPK1, SLC44A4, SF3A2, MSRB2, SNX33, KAT8, MAST4, FOXO3, UBAP1, TSPAN31, ZNF467, PAF1, SLC16A8, VPS37B, UNC13B, HLA-B, RIPOR1, PGLS, COL13A1, OVOL2, HLA-DMB, IER5, CLEC7A,
MALSU1, ITGA3, APRT, PLXNB2, STN1, SELENON, GATA6, GADD45GIP1, H1-4, PDPK1, POR, ARAF, ASMTL, SPSB1, ADAP2, FRY, GZMB, MT1M, RAB14, HLA-DPA1, HLA-C, PLIN2, YIPF2, MRC2, GNG11,
RNF7, REEP4, PRMT2IP, CSNK1G2, CD55, HP, MICALL1, ANXA11, CLN6, COLEC12, PCOLCE2, CLIC3, IGHD, HCK, TPST2, CHST7, IFI35, CTSW, HK3, HPN, FCN1, PRSS21, INHBB, LCAT, PDZK1IP1,
NKG7, DRAM1, NME3, MYG1, G6PD, DHCR24, SRSF8, CCR1, SSU72, TLE3, COMMD7, SDC4, GRP, RFXANK, HEXIM1, ABL1, KCTD5, KCNA5, TSEN34, PDXK, APOC1, SERPINH1, ACOX2, SLC25A1, EIF3F,
SLC39A8, RRP12, ZDHHC24, KLF6, SMURF1, HMG20B, ANKRD35, PDAP1, PDLIM1, C19orf53, NDUFS6, ZNF622, COPZ2, LSR, SPG21, ICAM2, HAUS7, PCBP1, FASN, TCF7L2, CLN3, ELAPOR1, TUBB6, MDK, CAV1,
TP53TG1, SFN, QSOX1, LAMTOR2, FCER1G, MBD3, AKAP8L, FAM89B, CEACAM5, LTBP2, PZP, PLAUR, DUSP4, AXIN1, SRPX, ZFYVE21, SGCG, TMEM134, ZNF358, SRSF9, CYB5R3, CD81, SERPINA1, POLR2L, CHMP1A,
CERS2, ITGAX, SLC7A7, NUBP1, BTN3A3, AP2S1, PHLDA2, ANXA2P2, TSPAN9, TMBIM1, CHPF2, ILKAP, PLD3, PRKD2, TMEM184B, BCL2L1, S1PR1, C11orf68, ERCC1, RNPEP, CPTP, PPP1R16A, MRPL11, KRT10, HLA-DMA,
PECAM1, ADGRE5, AK1, BST2

Low expression (425):
MTIF3, UBE3A, NAA50, API5, ARFGEF2, KDM7A, TMEM260, CRYZL1, TRMT61B, MED23, PFDN4, DMTF1, RBIS, PDZD8, UGP2, EIF2A, CYCS, DLG1, PSMD10, HSPA9, BCLAF1, TM9SF3, BBIP1, ZNF146, HDAC2,
ZFR, TNKS2, NUP50, FBXL3, CAND1, CIRSR, PPP4R3B, DLD, SUMO1, PPP1CB, SLC30A9, DNAJC2, SUPT16H, LSM3, DENR, TIMM21, NCBP2, TAF1D, RWDD1, HTATSF1, CUL3, C2CD5, NIFK, KIAA1614, EIF2S1,
USP9X, UBE2N, EIF3J, NSA2, ABCD3, PPIL3, NEMF, SUZ12, ZBTB11, RNF138, TIMM9, GNL3, CLIP1, RANBP6, YTHDF3, FKBP3, TAF9, LTN1, ERGIC2, NDUFA5, TMEM135, RAD21, GPR180, TLK1, NACA,
RBM25, KLHL9, POLR2K, AMD1, GGPS1, TOMM70, ST8SIA2, METAP2, WWP1, CNOT6, ORC4, SMO, BTAF1, LSM14A, EPS15, NUP54, ANKRA2, SEC63, SHOC2, ROCK1, PIKFYVE, MTREX, NRDC, NDUFS4, CCDC90B,
OCIAD1, HSPD1, EEF1E1, KRT36, MARCHF7, ZBED5, OLA1, POMP, ZC3H15, GOLGA8H, TASOR, COPS2, NDUFS1, HNRNPDL, UQCRB, CBX3, ZMYM2, USP47, LRPPRC, TRMT10C, PNPLA8, UBR5, COMMD8, PHKB, BCAS2,
IBTK, LRRC8D, C3orf18, DDX1, SCP2, UBE2V2, PSMC6, SETD2, HSPA4, ZMYM4, SNRPA1, HAMP, SNRNP27, XRCC5, HNRNPA3, SUCO, FMR1, SNW1, MICU2, CHORDC1, ZCRB1, SS18L1, USP48, RSL24D1, MAN1A2,
SRSF3, PORCN, USP12, PPP1R12A, TTLL3, SLC17A1, PCM1, STAG2, HNRNPA2B1, EXOC1, RSL1D1, C1orf105, FUNDC1, HMGB1, FH, KPNA3, HSP90B1, EMC2, ARFGEF1, TRAPPC8, RBM26, SLC39A6, AGL, DHX9, IVNS1ABP,
RB1CC1, CSDE1, UFL1, CCDC82, SSB, FAM216A, CSE1L, CRYAA, NPM1, RIOX2, FNDC3A, TERF1, BTN1A1, OMP, OGA, TEX15, TAX1BP1, COPS5, UBA3, ARID4B, SKIC3, ATRX, RFK, CDC50A, EIF3E,
URI1, PPAT, PCF11, TUG1, YME1L1, PTPN11, GPBP1, LUC7L3, PRPF3, MATR3, HOXC10, BZW1, RCOR3, HSP90AA1, DCPH1, SUGT1, CNOT2, KIDINS220, THOC7, GDI2, PUM2, ECPAS, DDX18, IQCC, NOL8,
EIF1AX, CCT8, BTBD1, IPO5, RPS27A, BBOF1, SUB1, PREPL, KPNA1, WDR41, RPS24, EIF5B, ATP5F1E, TASOR2, ADSS2, SBF2, CLTC, CHD9, AASDHPPT, RBM39, HNRNPH3, PCDHB1, RC3H2, CCT6A, CUL5,
MAZ, SHLD2, CLINT1, RPL17, NAE1, RAB3GAP2, EPRS1, ZNF292, EID1, SF3B1, ADAM10, FEM1B, PSIP1, PPHLN1, NSD1, USP16, IGBP1, SRSF5, IK, NKTR, CREB1, TIMM17A, KIF25, HSP90AB1, PPP3CA,
FNBP4, RANBP9, GOLGA8A, CHD7, DDX3X, WAC, LPGAT1, PCNP, CRYGA, N4BP2L2, SREK1, SCFD1, RAD17, SCAMP1, PPID, PIN4, SLC27A5, RNF13, ATG12, CCNH, SFXN1, RBBP8, CAPZA2, ZC3H11A, DROSHA,
KPNB1, USO1, RHOT1, GTPBP4, MPHOSPH10, MS4A1, UTP11, SEPTIN2, USP34, PAXBP1, PDCD10, NBN, NGLY1, DHX29, LDHA, SENP6, BNIP3L, CANX, EIF4E, ORC6, TSLIG1, DDX42, PDHX, DONSON, UPF3A,
TRPV5, ZC3H7A, MTERF3, ASIC1, MTMR2, ZNF638, VBP1, RAB10, RPL34, PNISR, CGA, NPEPPS, POLR2B, PIK3C3, EIF4B, IDI1, USP14, HNRNPU, MMADHC, PSMD1, PANK3, AGPAT5, SLC38A2, PARN, RANBP2,
STT3B, CETN3, NUCLEOLIN, PFDN1, RABGAP1L, DDX46, PHF3, HSPH1, DHX36, TAF2, COX11, WASHC4, MRPL47, DNAJC9, AP5M1, FAM20B, CAPN7, REEP2, SNRPD1, ZNF24, OXCT1, RPL6, PPM1J, RIOK3, MRPS22,
RAB6A, CLCN3, TPPP, TCEA1, RTF1, ZC3H14, YWHAZ, PPIL4, RNF141, ANP32E, TRIM33, RASA1, ALKBH6, ECD, ADD3, SNRPB2, EIF2S2, KRIT1, PDCD4, LRRC40, IPO7, GGNBP2, ASNSD1, COX6C, NET1,
SEC62, PRKDC, CUL1, ZNF106, ZHX1, VENTX, TBC1D15, CWC15, POU4F2, HIVEP2, MBNL2, SMARCE1, FAM215A, STMN1, TARS1, IFT57, DYNC1I2, NT5DC3, GLRX3, SRSF6, RPS25, G3BP2, ATOSA, RSRC2, SRP72
